Multiple Organ Failure
Homo sapiens, Harmonizome dataset HuGE Navigator Gene-Phenotype Associations

Set type: phenotype
Association: gene-phenotype associations by automated GWAS curation
Measurement: genetic association by text-mining

Genes (34):
- NOD2 (nucleotide binding oligomerization domain containing 2)
- TLR2 (toll like receptor 2)
- CALCA (calcitonin related polypeptide alpha)
- SERPINE1 (serpin family E member 1)
- PROC (protein C, inactivator of coagulation factors Va and VIIIa)
- IL1RN (interleukin 1 receptor antagonist)
- IRAK1 (interleukin 1 receptor associated kinase 1)
- IL4 (interleukin 4)
- IL1A (interleukin 1 alpha)
- CD14 (CD14 molecule)
- HMGB1 (high mobility group box 1)
- APC (APC regulator of Wnt signaling pathway)
- GSTM1 (glutathione S-transferase mu 1)
- NR3C1 (nuclear receptor subfamily 3 group C member 1)
- NOS3 (nitric oxide synthase 3)
- F5 (coagulation factor V)
- F2 (coagulation factor II, thrombin)
- IL1B (interleukin 1 beta)
- LY96 (lymphocyte antigen 96)
- TLR9 (toll like receptor 9)
- ACE (angiotensin I converting enzyme)
- HSP90AB1 (heat shock protein 90 alpha family class B member 1)
- IL6 (interleukin 6)
- TNF (tumor necrosis factor)
- HSPA1B (heat shock protein family A (Hsp70) member 1B)
- HSPA1L (heat shock protein family A (Hsp70) member 1 like)
- CXCL8 (C-X-C motif chemokine ligand 8)
- IL10 (interleukin 10)
- TLR4 (toll like receptor 4)
- LBP (lipopolysaccharide binding protein)
- IFNG (interferon gamma)
- MTHFR (methylenetetrahydrofolate reductase)
- ADIPOQ (adiponectin, C1Q and collagen domain containing)
- TLR5 (toll like receptor 5)
